Organism: Danio rerio
Source: singleCellBase
Tissue: Brain

Markers, PMID 33068532 (6):
- ca14 (carbonic anhydrase 14)
- foxg1b (forkhead box G1b)
- gnat1 (G protein subunit alpha transducin 1)
- lim2.4 (lens intrinsic membrane protein 2.4)
- opn1mw1 (opsin 1 (cone pigments), medium-wave-sensitive, 1)
- pmela (premelanosome protein a)

Cell type: Eye cells, Brain
Papers: Emergence of Neuronal Diversity during Vertebrate Brain Development
